Set: regulation of neuromuscular junction development (GO:1904396)
Species: Caenorhabditis elegans
Database: WormEnrichr library GO Biological Process AutoRIF Predicted zscore
Set type: genes predicted for the term from their co-expression with genes already linked to it

Genes (200):
abts-3 acy-1 acy-3 aex-3 arcp-1 atgp-1 B0198.3 bam-2 bug-1 C03H5.6 C26D10.6 C34F6.10 cab-1 camt-1 ccb-1 cdh-1 cdka-1 ceh-18 cest-19 cfi-1 cha-1 ckr-2 cla-1 clh-2 clip-1
cmk-1 cpna-5 ctbp-1 daf-5 dep-1 dgk-1 dgk-3 dgk-5 DH11.5 dlk-1 dmsr-1 dmsr-8 dnbp-1 dop-5 dyc-1 dyn-1 egl-10 egl-19 egl-2 egl-8 exc-7 F10E7.9 F21D12.3 F28E10.1 F32B5.7
F54E4.3 F54G2.1 fln-2 fmil-1 frm-3 frm-8 gar-2 gbb-1 gfrl-1 gpa-7 gpb-1 gpcp-1 grk-2 H10E21.5 H11E01.3 hda-4 hif-1 hlh-30 ida-1 ilcr-1 inx-1 jac-1 jip-1 jnk-1 jph-1
K05F1.6 K09F5.6 kcc-2 kcnl-1 kin-1 kin-2 kin-29 klp-4 kvs-3 lad-2 lec-3 lev-10 lfi-1 lgc-39 lim-9 lin-14 lin-2 lin-59 madd-4 marc-5 max-1 mca-3 mec-1 mfsd-6 mgl-2
mig-39 mpz-1 nca-2 ncs-2 ncx-4 nep-11 nep-2 nep-21 nhr-1 nkb-1 nlg-1 nlr-1 nrsn-1 nrx-1 olrn-1 par-1 pde-1 pde-4 pdfr-1 pitp-1 plc-1 plx-2 prhg-1 ptl-1 ptp-1
ptp-3 qui-1 rbf-1 rgs-6 rhgf-1 rig-3 rig-6 rimb-1 rpm-1 rpy-1 sad-1 saeg-1 seb-3 shl-1 shn-1 sipa-1 slo-1 slo-2 sma-9 syd-1 syg-1 T12A7.2 T13H5.1 T23F2.2 T28D6.4
T28D6.5 tag-180 tax-6 tba-5 tmc-1 tom-1 tpa-1 trk-1 trp-2 tub-2 twk-2 twk-39 ubc-17 unc-1 unc-10 unc-103 unc-104 unc-13 unc-14 unc-16 unc-18 unc-2 unc-31 unc-36 unc-41
unc-43 unc-44 unc-49 unc-53 unc-58 unc-64 unc-68 unc-7 unc-70 unc-73 unc-77 unc-79 unc-80 unc-82 unc-9 W05H12.1 Y47A7.2 Y54G2A.26 Y64G10A.7 zag-1 ZC581.9 zfh-2 ZK265.7 ZK287.1 zoo-1
